# mitotic intra-S DNA damage checkpoint signaling

Organism: Candida albicans SC5314
Source: Gene Ontology annotations
Aspect: biological process
Evidence codes: IBA biological aspect of ancestor; IEA electronic annotation

A mitotic cell cycle checkpoint that slows DNA synthesis in response to DNA damage by the prevention of new origin firing and the stabilization of slow replication fork progression.

Genes annotated directly (2):
- CAALFM_C600540WA (uncharacterized protein): acts upstream of or within, IEA | involved in, IBA
- MRE11 (MRX complex nuclease subunit): acts upstream of or within, IEA | involved in, IBA

Genes annotated directly: acts upstream of or within, IEA (6):
CDC7, RAD53, CDC28, MEC1, RAD50, CDC45

Genes annotated directly: involved in, IBA (4):
CAALFM_C402700WA, CAALFM_C600770CA, DDC1, MEC3

Identifier: GO:0031573
Synonyms: intra-S DNA damage checkpoint; mitotic intra-S DNA damage checkpoint; signal transduction involved in intra-S DNA damage checkpoint
Parent terms: is a mitotic DNA damage checkpoint signaling
